# egfr

Organism: Homo sapiens
Source: Harmonizome dataset GeneRIF Biological Term Annotations
Set type: biological term
Association: gene-biological term associations from literature-supported statements describing functions of genes
Measurement: association by literature curation

Combining with an epidermal growth factor and transmitting the signal across the plasma membrane to initiate a change in cell activity. (Gene Ontology, GO_0005006)

Genes (620):
AAGAB, ABCB1, ABL1, ACTN4, ADAM10, ADAM12, ADAM17, ADAM8, ADAM9, ADIPOQ, ADRA1A, ADRB1, AGER, AGO2, AGTR1, AHR, AIF1, AKT1, AKT2, ALDH1A1, ALK, ALOX5, ALPL, ANKH, ANKRD13A,
ANKRD13B, ANKRD13D, ANXA2, ANXA6, ANXA7, AP1B1, AP2B1, APOA1, APP, APPL1, AR, ARAP1, AREG, ARF1, ARF6, ARHGAP5, ARHGEF12, ARHGEF2, ARHGEF26, ARHGEF7, AURKA, AXL, B2M, B4GALT1, BAIAP2L1,
BAX, BBC3, BCL2, BCL2L1, BCL2L11, BDNF, BECN1, BIN1, BIRC3, BIRC5, BMI1, BRAF, BRCA1, BSG, BTC, CA9, CALCA, CAMK2A, CAMK2B, CAMP, CAPN7, CAV1, CBL, CBLB, CBLC,
CC2D1A, CCDC88A, CCHCR1, CCL17, CCN2, CCN5, CCND1, CCR3, CCR6, CD14, CD24, CD44, CD74, CD81, CD82, CD9, CDC25A, CDC25B, CDC42, CDCP1, CDH1, CDH13, CDH3, CDKN1A, CDKN1B,
CDKN2A, CEACAM5, CEBPG, CENPB, CFTR, CHFR, CHGA, CHI3L1, CHKA, CHMP3, CHMP6, CHRM1, CHRNA7, CHUK, CKAP4, CLDN2, CLTC, CMTM8, COMT, COPS5, CREB1, CRP, CSF1, CSNK1A1, CST3,
CTNNB1, CTTN, CUL4A, CX3CL1, CXCL12, CXCL8, CXCR1, CXCR2, CXCR4, CYP17A1, CYP19A1, CYP2A13, CYP2J2, DAPK1, DCN, DDX56, DEFB103B, DEFB4A, DGKQ, DNAJA3, DNAJC13, DNM1, DOCK1, DOK2, DSC2,
DSG2, DUOX1, DUSP4, DUSP6, E2F1, ECSCR, EEA1, EFEMP1, EFNA5, EGF, EGFR, EGR1, EIF3A, EML4, EMP1, ENAH, ENG, EPHA2, EPOR, EPS15, ERBB2, ERBB3, ERBB4, ERCC1, ERCC2,
EREG, ERRFI1, ESR1, ESR2, ESRRA, ETV4, EXOC5, F12, F2R, F2RL1, F3, F7, FABP7, FAS, FBN2, FCGR2A, FCGR3A, FGA, FGF23, FGFR1, FGFR2, FGFR3, FGFR4, FKBP1A, FLNA,
FLOT1, FLOT2, FLT1, FLT3, FLT4, FN1, FOLR1, FOS, FOXO1, FRS3, FSCN1, FYN, GAB1, GALNT2, GAPVD1, GAST, GBP1, GDF15, GHRL, GJA1, GLI1, GNAS, GNB1, GNGT1, GNL3,
GNRH1, GPBAR1, GPC3, GPER1, GPR101, GRB2, GRPR, GSK3A, GSK3B, GSTA4, GSTP1, HAVCR1, HBEGF, HCAR3, HDAC6, HEXD, HGF, HGS, HIF1A, HIP1, HJV, HLA-A, HMGA2, HMGB1, HOXA7,
HOXB7, HRAS, HSP90B1, HSPA1A, HSPA5, HTATIP2, HTT, ICAM1, ID1, IDH1, IFNG, IGF1, IGF1R, IGFBP3, IKBKE, IL13, IL1B, IL6, IL6R, IL6ST, ING5, INPPL1, INSR, IQSEC1, IRF1,
ITCH, ITGA2, ITGA3, ITGA6, ITGAV, ITGB1, ITGB3, ITGB4, ITGB8, ITSN1, JAK1, JAK2, JAK3, JUN, KCND3, KCNH1, KDR, KIT, KL, KLF10, KLF6, KLHDC8A, KLK1, KPNA2, KPNB1,
KRAS, KRT14, KRT18, KRT19, KRT5, KRT6A, KRT6B, KRT7, KRT8, KSR1, L1CAM, LAMC2, LAMP1, LAMTOR2, LAPTM4B, LCN2, LEP, LGALS3, LILRB1, LIMK1, LPAR3, LRIG1, LRRK1, LYN, MAP2K1,
MAP3K3, MAP3K8, MAPK1, MAPK14, MAPK3, MC1R, MCL1, MCM7, MEP1A, MET, MGAT5, MGMT, MIB1, MICALL1, MIR122, MIR133A1, MIR133B, MIR143, MIR145, MIR146A, MIR146B, MIR148A, MIR181C, MIR195, MIR200A,
MIR200B, MIR200C, MIR206, MIR21, MIR27A, MIR302B, MIR34A, MIR494, MIR566, MIR7-1, MIR7-2, MIR7-3, MKI67, MMP1, MMP14, MMP17, MMP2, MMP7, MMP9, MST1R, MT-CO2, MT-ND5, MTOR, MUC1, MUC15,
MUC16, MUC4, MUC5AC, MUC5B, MVP, MYB, MYC, MYO5A, NAT2, NCKIPSD, NCOA2, NCOA3, NEDD4, NEDD8, NEIL3, NEU1, NEWENTRY, NF1, NFKB1, NFKBIA, NHEJ1, NHERF1, NKX2-1, NME1, NOS2,
NOS3, NOTCH1, NOTCH4, NOX1, NOX4, NR1H4, NR3C2, NRAS, NRG1, NTRK2, NUDT1, OPRM1, OTUD7B, OXTR, P2RY2, P2RY6, PAK1, PARK7, PDE4A, PDGFRA, PDGFRB, PDLIM1, PDPN, PEPD, PGR,
PIAS3, PIK3CA, PIK3CG, PIKFYVE, PIM1, PKM, PKP2, PLA2G2A, PLAU, PLAUR, PLCE1, PLD1, PLD2, PLEKHF2, PLEKHG2, PML, PNCK, POSTN, PPARG, PRKAA1, PRKCA, PRKCD, PRKG2, PROK1, PTAFR,
PTEN, PTGER1, PTGER2, PTGER3, PTGER4, PTGIR, PTGS1, PTGS2, PTH1R, PTHLH, PTK2, PTK2B, PTK6, PTP4A3, PTPN1, PTPN11, PTPN22, PTPN23, PTPN9, PTPRA, PTPRJ, PTPRK, PTPRS, PXN, RAB11A,
RAB21, RAB31, RAB4A, RAB5A, RAB5B, RAB5C, RAF1, RAPGEF3, RAPH1, RARB, RASSF1, RB1, RBM5, RELA, RET, RETN, RFC1, RHOA, RHOB, RICTOR, RIN1, RNF11, RNF115, ROS1, RPS6KA1,
RRM1, RXRA, S100A9, SACK1A, SCAMP3, SDC4, SEC61B, SERPINB3, SERPINE1, SFTPD, SH3GL2, SH3GLB1, SH3KBP1, SHH, SIAH2, SIRPA, SLC12A2, SLC2A1, SLC39A1, SLC5A1, SLC9A3, SMAD4, SMPD1, SMURF2, SNAI1,
SNAP23, SNF8, SNX1, SNX2, SOCS3, SOCS4, SOCS5, SOD2, SORBS3, SOS1, SOX4, SP1, SP3, SPART, SPP1, SPRY2, SRC, SRCIN1, SSTR1, SSTR2, SSTR5, ST3GAL5, STAM2, STAMBP, STAT1,
STAT3, STAT5A, STAT5B, STUB1, STX12, STX2, STYK1, SYK, TBC1D16, TBC1D3, TERT, TFAP2A, TFF3, TGFA, TGFB1, THBD, THBS1, TLR2, TLR3, TNC, TNF, TNFAIP8, TNFRSF10A, TNFRSF10B, TNFRSF12A,
TNFRSF1A, TNFRSF1B, TNFSF10, TNK2, TNS4, TOP2A, TP53, TP63, TP73, TRIM3, TRIP10, TRPC1, TSG101, TTF1, TUBB3, TWIST1, UBE4B, UBR1, UROD, USP18, USP2, USP8, VAMP7, VAV2, VCAM1,
VCAN, VEGFA, VEGFC, VHL, VIPR1, VPS4A, VPS4B, WIF1, WT1, WWOX, WWP1, WWTR1, XPO1, XRCC3, YBX1, YES1, YWHAZ, YY1, ZFYVE16, ZFYVE28
